Organism: Homo sapiens
Source: Alliance of Genome Resources disease annotations
Evidence codes: IAGP association of genotype and phenotype; IEA electronic annotation

Associated genes (1):
- NPRL2 (NPR2 like, GATOR1 complex subunit): implicated, IAGP | implicated via orthology, IEA based on Nprl2 (Dme)

Disease: familial focal epilepsy with variable foci 2
A familial focal epilepsy with variable foci that has material basis in heterozygous mutation in the NPRL2 gene on chromosome 3p21.
Identifier: DOID:0081422
Synonyms: FFEVF2; NPRL2-RELATED CONDITION
Parent terms: is a familial focal epilepsy with variable foci
